Set: NR1I3 human tf ARCHS4 coexpression
Species: Homo sapiens
Database: Enrichr library ARCHS4 TFs Coexp
Set type: genes whose expression correlates most with the named gene across public RNA-seq samples
Resource: http://amp.pharm.mssm.edu/archs4

Genes (299):
ATP1A4, HAO2, KCNG4, ZCWPW2, A1BG, MORN3, SERPINC1, F7, ZNF674, TMEM105, POT1, MLXIPL, SLC22A7, PTGES3L, CFHR4, HRG, FOXL2NB, FMO3, C8orf44, HAMP, HPX, ZNF665, LRRC36, SNX29P2, UGT1A3,
RHBG, SLC27A5, ADH1A, PGM5P2, LAMTOR5, AFMID, AC111200.2, ACSM2A, HSBP1, C8B, ZNF716, UGT2A1, HSD17B13, GYS2, PROZ, MAT1A, CCL16, CH17-472G23.2, FETUB, LYPD5, CYP7A1, BHMT2, NRDE2, SPRYD4, UGT2B15,
SPINK9, HP, CHST12, OTC, CYP3A5, PECR, C4BPA, BAAT, PCDH17, AC025335.1, SARDH, SNRPGP14, AKR1D1, HGFAC, RP11-12A20.4, COA8, ITIH1, DMGDH, PDZD7, GTF2IP7, AC156455.2, CLEC4M, ZKSCAN3, CCNB3P1, AC073551.1,
GSTT4, ABCG5, CYP1A2, CYP2B6, PDE4C, PON3, ACSM5, SLC22A10, FAM9A, ANGPTL3, DPYS, RIPPLY3, CELF6, RP11-51L5.2, AP006285.2, CYB5A, APOC1P1, AL365202.1, LECT2, RP11-791G16.2, DNAL1, PDILT, SERPINA10, SERPINA6, PON1,
CFHR1, MTND4P20, MTND4P30, F13B, PAH, SAA4, HPN, UPB1, STOML1, UGT2B10, LRRC37A5P, ACVR2B, ADH4, OR7D2, ASGR1, PANO1, ZNF99, P2RX5-TAX1BP3, CTD-2521M24.4, C8A, CTC-281F24.3, SLC47A1, CPB2, FER1L5, NBR2,
CNOT9, FTCD, AP006285.1, DHODH, PTMAP5, CSMD3, ZNF382, BRICD5, MED19, XPNPEP3, TMEM266, CABP4, AP5S1, AL354828.2, ADRA1A, AC016712.1, PIPOX, ITIH4, PIN1P1, FRG1HP, PCDHB1, RGN, SLCO1B1, PROC, CFHR2,
TMEM68, RP11-231P20.2, ALDH6A1, EXD3, RP11-286N22.8, ZNF969P, IGHVII-20-3, RP11-147I3.1, KNG1, ZBTB8B, RP4-608O15.3, CPN2, PCDH11Y, SLC22A9, HCAR1, ALDH8A1, ABCG8, HAO1, PAICSP4, EML6, F11, BHMT, KLKB1, MAP1B, UGT2B4,
MVK, AC083899.1, KCTD19, KIR3DX1, AC110926.4, RP11-270M14.1, BDH1, APOC4, CYP2E1, MASP2, CYP8B1, APOA5, ADH6, GBP7, ARG1, C6, F9, RTP3, SLC10A1, AGMO, SLC38A3, CDC42P5, RP11-119H12.1, SLC25A45, TRMT10B,
INHBC, LRRC74B, FLJ42102, ADGRD2, PAAF1, UGT1A1, RP11-570L14.1, CA5A, CYP4A22, CYP2C9, AP4S1, APCS, TMPRSS6, C2orf92, ASB18, PKD1L2, C1orf167, HPR, RP11-430C1.2, EPHX2, ZNF793, USHBP1, TMEM116, GLYATL1, CASP16P,
GPLD1, GCGR, GOLGA2P2Y, SERPINA4, RDH16, MBL2, PLA2G4C, LRMDA, CFHR3, ACSM2B, TMEM213, UGT1A4, HNRNPABP1, MOGAT3, SLC38A4, C4BPB, GLYAT, IZUMO2, HSD17B6, SLC68A1, CTD-3018O17.5, TTPA, HMGN1P15, PGBD4, CYP4A11,
IAH1, NPFFR1, C9, AGXT, AFM, AGXT2, UROC1, F12, PLIN5, GCKR, ANG, AMD1P4, GC, OTUD6A, ZNF713, MYO18A, CLEC4G, SLC22A1, FCN2, SLC13A5, AZGP1P1, SLC25A47, APOF, KIAA0408, PLG,
C3P1, ACOT12, ORM2, INGX, RP11-307A17.2, MED28P3, NUGGC, EHHADH, SULT2A1, CTD-3105H18.14, MAP2K6, RP11-310N16.1, NOS2P3, CTB-134H23.3, RPS27P25, TMC1, CYP2C8, LRTM1, CFAP97D1, F2, LPIN3, TAT, SLC2A2, YWHAQP5
